NECAP1
Homo sapiens, Harmonizome dataset Pathway Commons Protein-Protein Interactions

NECAP endocytosis associated 1. This gene encodes a protein containing two characteristic WXXF motifs. The encoded protein localizes to clathrin-coated vesicles, where it binds components of the adapter protein complexes and aids in endocytosis. Loss of function of this gene results in early infantile epileptic encephalopathy-21. There is a pseudogene for this gene on chromosome 7. Alternative splicing results in multiple transcript variants. [provided by RefSeq, Jun 2014] (NCBI Entrez Gene Database, 25977)

Link: http://www.ncbi.nlm.nih.gov/gene/25977
Set type: interacting protein
Association: protein-protein associations from low-throughput or high-throughput protein-protein interaction data
Measurement: association by data aggregation

Genes (25):
DNAJC6 JUN DENND1A SYNJ1 SHC1 AP2M1 HNF4A AP1G1 AP2A2 BIN1 EPN1 HIP1 EPS15 CLTC APP CLTA HSPA8 AMPH CRK SNAP91 AAK1 CLTB UBC ANKRD28 DAB2
